Organism: Mus musculus
Source: miEAA, miRPathDB GO Cellular component mature

microRNAs (2):
mmu-miR-3572-3p, mmu-miR-686

microRNA set: U2-type spliceosomal complex
